# LNZ308

Organism: Homo sapiens
Source: Enrichr library DepMap CRISPR GeneDependency CellLines 2023
Set type: genes whose CRISPR knockout reduces the fitness of a cancer cell line
Resource: https://depmap.org/

Genes (308):
NUP58 C3orf38 BMF UTP14A HNRNPA1L2 CDS2 TRMT6 H2BC18 FOXK1 TCERG1 RAB6A CYP27B1 CHD8 RARS2 NUDT17 SLF1 SMIM3 EIF3K MRPS25 IFITM2 GOLGA8R TAFAZZIN CIRSR TRAPPC2L DNAJC13
THOC6 ATP5PO ATP5MG LCE3A CACYBP CTAGE9 MARCHF9 AKR1B15 TEAD1 ERCC6L C18ORF21 SFTA2 CDIN1 GTF3C6 MRPL14 CSDE1 CYFIP1 BAP1 ARHGAP9 MPRIP TRMT10C SLC4A7 MAP1LC3B STAT3 WRN
LSM14A ANXA9 CEP85 CHCHD3 MRPS27 CAMLG VPS16 RNF40 RORC RSPH9 DHX30 THAP12 MRPL54 SERF2 MTRF1L CWC25 ENSA GJA5 PRRC2A GOLT1B MRPS26 MED10 RNF11 PC GOLGA6L6
METTL17 APC KRTAP5-3 DIP2B MRPL11 MRGPRF POTEH MRPS7 CHRNG STAMBP GPI RGP1 TRUB2 BARD1 REV3L OR4K1 TPRKB COX5B AASDHPPT CDC42SE1 ZFP36L2 AVIL FSCN2 PYGM TIPE2
EGLN1 MRPL24 MCAT RAB15 SSH1 MMACHC RTRAF SVBP CTDNEP1 MRPS17 GLI1 MRPL48 TBL1XR1 SPR MRPL9 CUL2 H2AC25 GART CEP131 MRPL28 SGPP1 ATXN10 HNRNPD RPP25L UBE4B
ZC3H13 DRAP1 LMNA C1QBP POLR3D OR4C46 FPGS KEAP1 CALCB NAF1 KLF16 IMMT EDC4 HYDIN YME1L1 EHMT2 NFRKB CBFB ARID1A KRAS NACA2 POLR1G NAA35 LEMD2 ADSS2
HNRNPR MFSD1 PDZK1 FERMT2 MRM2 SNRNP48 WAC MRPL17 TRAPPC13 CMIP VOPP1 KDM8 RASGRP2 CNOT2 IGHMBP2 CCDC43 NSMCE1 DHX35 UBAP2L CARM1 CEP55 JUNB EHD1 PDE12 HAPLN2
GET1 INHBC ENDOG RTL8A TGFBR1 C2CD4D PRKAR1A GET4 ODF1 NFE2L3 SHOC2 LENG1 PROCR SAP130 GABPB2 MRPL46 DDX28 TAF1D HOXC9 GOLPH3L DNLZ EIF4E2 MED7 MRPS28 NSRP1
CASC3 CGN MRPL22 MTHFD1 FARS2 RAD54L2 HCRT IMPDH2 POT1 KDSR MRPL50 SLC25A38 C9orf78 GOLGA6D TIMM8A WAPL PFAS PRCC MRPL58 FGF19 CSH2 THEM5 FAR2 TACC3 HJV
EIF5B SCNM1 ZBTB7A KMT2D ISCA1 NOA1 GPATCH1 MIMS1 MRPL51 NSMCE4A PRDM15 NFATC2IP BAZ1B EIF3L WDR73 PNISR PTMS DTX3 LTBP3 RPUSD4 ELAVL1 FBLIM1 NPB ABHD17A NSMCE2
MRPS18B ECM1 UBIAD1 YPEL1 FAM50A PRDM10 ATIC TMX2 PTCD1 MRPL16 CCDC12 GLRX5 PDCD5 MRPS31 RCC1L NDUFA6 EPN3 MRPS9 MRPS15 MRPL18 RBSN SOWAHC INPP4A MRPL12 INHBE
PTDSS1 NDUFAF3 COX6B1 TEPSIN SPCS1 LENG8 SPMIP6 IGF2BP2 TSFM MRPL52 AGAP2 MTFMT NDUFV1 LLPH CNEP1R1 COXFA4 TSPAN31 ITGAV MRPS35 RGPD4 TFB1M CAND1 ZNF687 PTTG1 CDC25B
MRPL44 MRPL47 NFKBIE BRAT1 CD276 KCTD10 ELF2 MEN1
